PROSTATE GLAND
Homo sapiens, Enrichr library TISSUES Experimental 2025

Set type: genes or proteins expressed in a tissue or cell type
Resource: https://tissues.jensenlab.org/Search

Genes (1066):
KRT35, RHNO1, NR2C1, ZYX, TXNDC5, CDK5RAP1, UBAC2, PLK2, ACO2, UHMK1, EMC9, UTRN, SSBP3, RBBP8NL, TRAP1, UBE2A, CHRNA2, TMEM218, UCHL1, EXOC7, RFPL2, RCHY1, MAP4, JAG1, KHDC3L,
HNRNPK, OXCT2, BLM, LRRC19, PHF14, XDH, CAVIN2, FLNA, CCDC3, EHF, RGS1, ARHGEF3, TMEM135, RFPL4A, TAGLN3, TMEM59, RMND5B, SLCO4C1, NHERF4, RAD21, OR2AK2, BARHL1, HSP90AA1, XRCC6, ITIH5,
TMEM69, NFKBIZ, NUMA1, LIN28A, CCND1, CS, ESR2, METTL17, PPEF1, TMEM244, AP1G1, ARL13A, KNDC1, CORO6, IDH2, PSMD11, TMEM175, CNN1, TMEM54, CAMTA2, TAS1R1, SKIC2, ANKRD33B, PCARE, TSACC,
YJU2B, SMARCC2, USP17L10, PTPRN2, DCTN2, TSPAN32, LASP1, SSRP1, SPOCK3, DISP3, CDT1, IDS, DPH1, NDUFB4, SCAF8, IDH1, GPR137C, TPM2, PBX2, SPINT2, POMP, COA5, MTHFD2L, DPYSL3, SLC6A8,
RNASE11, EMP1, PLEKHM2, CHCHD3, TRMT2A, TRIB1, DDX46, STRC, RGMB, SDAD1, TOP2B, SMPX, GOLGB1, NFIL3, CD320, SLC2A4RG, PIH1D2, TEKT2, TNFAIP8L2-SCNM1, PLET1, ZNF692, LZTR1, HSPA1A, COA1, KRT18,
TAGLN, ZNG1A, DUSP16, SLC6A14, ZBED5, OTUD7A, PPIAL4A, MFSD2A, CITED2, NUCB1, PTP4A3, GPR22, TCEAL4, TWF2, GLB1L3, MYH2, COL7A1, KRT1, PLEKHB2, LRP10, SLC4A9, NDUFS1, BEX4, PRPH2, SCMH1,
MXRA8, HNRNPL, XAF1, ATP6V0E2, MCRIP1, WDR27, UBTF, SLC71A1, FGL1, RASSF7, COL27A1, TMBIM4, B4GALT2, FAM78A, PKP1, NPM1, LHFPL6, HERC1, C4A, KRT28, OR4C5, SVBP, PLAAT5, RGS12, ELOVL7,
MRC1, SLN, PCMTD2, ADGRG3, AGRN, RPL7, WARS1, ULK1, FUBP1, ANGEL2, CDKN1C, GPR137, IFRD2, TNNI2, WNT7A, TMEM212, DHX9, KLHDC8A, PDLIM7, NUS1, PAICS, CCNB1IP1, MDH2, IRX1, UQCRFS1,
IRX6, TECR, MTERF4, MBD5, GPR52, CYP19A1, MEGF11, CXCL16, PHF10, MYOF, CRIM1, ZMYND10, DHX40, DMKN, ITIH2, KRT6A, ACAA2, CYP4V2, UBA2, KRT84, MDM2, DQX1, NECAB3, FBXO15, SUN2,
FBXO11, PSMC3, ARL4A, PRAC1, ARID4B, THBS1, CORO1B, ARPC1A, TNNT3, HNRNPA3, MPPED2, SLC30A4, GALNT8, USP44, CALCR, KTN1, TRIM44, SUPT4H1, SLC9A4, MRPL35, TNNT1, DYNLL2, MLEC, LOC102723553, PNPLA8,
CPE, USP22, NAT9, ZNF302, ATXN7L3, PHF23, ETS1, GPR173, EMC10, GPR83, ADAM33, BLOC1S6, SERF1B, SERPIND1, OR4K1, ZNF664, TP53I13, ACTR1B, TMPRSS11D, EN1, ARV1, DNASE1L1, NDUFA9, ZNF683, DRP2,
TPI1, MRPL12, GAL3ST1, ASXL1, KRTAP23-1, FTSJ1, SORBS2, NGRN, NCAPH2, EFCAB10, ZNF385B, UMAD1, CLRN3, PCED1A, SETD2, SYT10, RPS19, KRT19, XBP1, OR2M4, TNFSF14, ALDH1A1, APOBEC2, EML2, HYOU1,
DMRTC2, KRT33B, DROSHA, TKT, TRPV6, PTPRR, HCFC1R1, ACBD7, ZNF280A, TMEM129, DDX4, F9, TMEM167A, SREBF2, PYGM, SPAG5, NGDN, RAI2, ZNF280D, EYA2, UPK3A, KMT5B, CENPI, TUFM, NANS,
G0S2, SOX13, POSTN, CKMT1A, MARCHF10, LEUTX, CYRIB, NREP, XPA, ZNF589, MTMR10, FAM114A1, MED17, WFDC2, OGN, SPTA1, CAVIN1, NEXN, ZNF32, CCL23, TUT1, OSTM1, BMP4, SERP1, DRC2,
IFI27L2, APOL5, SLC35E2B, TALDO1, SMIM15, ESYT1, RAD51C, SORD, AMZ1, EIF4A1, MXD4, GSE1, IL10RB, TMEM268, PAGE3, ANO1, RRM1, SPX, CKM, SLBP, RFX8, WEE1, IMMP2L, STAC3, KRT24,
MPLKIP, GSTA4, MED28, SPDEF, PPP1R15B, HSPA1B, CCNI2, RGS2, EPPK1, P4HTM, TAAR1, LOXL1, IFNB1, PIGQ, WDR90, NMNAT2, CENPN, SF3B3, COPB2, SDHAF2, TGFBI, GSTM2, TPRA1, ALDH1A3, TBPL1,
MAFK, PRR11, CST9, ACSM4, DNAJB1, LRRC53, H2AJ, USP17L18, CFAP299, TNS2, SLC6A20, EVPLL, MYO1H, BLCAP, SERBP1, ZZZ3, LGSN, COL9A1, UMODL1, MSANTD3-TMEFF1, ARL16, LMAN2, OVOL1, MSGN1, ATP6V0E1,
POLL, TOMM20L, KLF10, RNF148, DTX1, BOC, GPD1L, ATP5F1A, SALL1, CINP, ATP2A2, VAPB, PCDHB12, CHKA, FZD7, MT1F, SKOR1, FBXL5, ZHX1, SIGLECL1, ZFAND3, DUSP11, MELK, AMDHD1, DDAH1,
CNDP2, RPS11, RNF115, GRHL2, AFM, CAPN1, BNIP3L, SAXO5, LHX9, TPM3, COQ8B, KBTBD8, MAGEB17, CBX6, MOB4, CMAS, PXDC1, HOXA13, ASTL, PER1, EFNA2, IL18R1, ATP5PB, LMBR1L, SYNM,
SLC25A39, TGM4, TRPC4AP, PNLIPRP3, SF3A3, GPR160, KCNJ10, IDE, INSIG1, OR1Q1, TG, SLC35A4, PDIA2, TCAIM, NHLH1, UGDH, OSR2, KRT20, NR1H2, DPP4, HMG20B, HSPA9, E2F4, DUSP2, ARRDC3,
ELP6, IER2, YWHAZ, ACSL3, CYP3A5, HNRNPF, LDOC1, TMEM138, LRPPRC, SEC22C, KCNJ15, LMNA, RALY, ABHD17C, TSR3, USP17L21, GAA, CSE1L, LDLRAD4, EFNA1, HTR1E, KRT25, NRM, HNRNPU, DDAH2,
SHISA4, H1-6, GALNT11, SPDYE3, GLRX2, HSF4, PTCH2, ROBO3, APBB3, HSP90B1, DST, LYRM1, DES, ST8SIA4, LAMA5, KLF9, ANXA3, CYSLTR2, CCDC107, CNOT8, ATL3, STKLD1, KRCC1, PDGFC, WBP1,
POMT1, CCT7, LRRC4C, MUS81, IFT22, TTC8, PIK3CG, KRT74, SELENON, COL10A1, DAZAP2, LKAAEAR1, EPS8, KCTD20, ASDURF, KRIT1, CLEC3A, CCDC172, CFAP69, LMOD1, KRT3, GZMH, HS3ST2, HJURP, GADD45A,
S100Z, SPTBN2, FGG, ALX1, SELENOT, SLC35B1, APPL2, CA1, ZNF561, KLRC4, WFDC1, RAB19, FAM186A, SNAP47, CBLN1, CCN3, B4GALNT2, SLC22A23, GLG1, ACKR1, GRHPR, MKNK1, SCARB2, CUX1, ALCAM,
MYOT, FAM111B, URI1, EHD2, COL15A1, SECISBP2L, NME2, MED23, CD300LF, ZFAND1, EIF2S3B, NIT2, NAE1, WSB2, RAB3IP, UQCRC1, FUBP3, SPOP, RIMKLB, GAD1, HOXB13, AP2B1, BNIP2, PCGF2, KLF3,
CGNL1, HNRNPA1L2, FOXF1, PHB1, FLOT1, IL1A, TDRD1, ABCC5, SPARCL1, ANXA11, RPL6, KLK4, ZNG1F, C1GALT1C1, DBNDD2, CLN3, GFAP, ELOVL5, CNBD2, SLC25A28, MXI1, BIRC7, PAM16, VCP, EIF5,
MEPCE, CCIN, IGF1, NFYB, PHAX, PPA2, GAGE12G, KCNQ3, CDRT15, OR56B1, CANX, ZNF789, HBA2, FDCSP, PLIN1, NFYC, TCAF1, TUSC3, RPLP0, TOB2, THUMPD1, CXCR4, MORN2, DGCR2, ESPL1,
MRS2, CCT4, RBFOX3, FOXH1, AP2M1, IMMP1L, YIPF5, YPEL4, PLPP5, FBXL3, ZNF804A, SPIDR, GPR3, SS18L2, FAM20C, TLR9, RAD21L1, OTP, IFT38, PRPF19, MRFAP1L1, SEMG1, USP17L15, SH2D5, TMEM220,
SSBP2, KRT78, PLIN3, ALDH6A1, SMUG1, CCDC80, MYH13, DHX16, ACKR3, KRT72, TMEM101, RWDD2B, FNDC8, CDHR4, PSME2, ATP5PD, FBXO9, ATRAID, SLC2A11, ELAPOR1, TGFB2, EPB41, UBE2J2, DDIT3, METTL23,
GLYATL3, BASP1, GPR63, GATA4, RAB41, PRRT2, COL19A1, DIXDC1, LRRC14, HMBS, LENG8, UBE2U, PRKDC, EIF4A2, GOLGA4, POP5, C4B, XK, RWDD3, PITPNB, CCPG1, LRRC73, LPP, SINHCAF, PPP1R15A,
AK3, LRP11, MRGPRD, P4HB, PSMD13, WDR73, RPS18, CKLF, EIF4A3, ATP8B2, BFAR, KRT27, KRT5, EPHB6, ECRG4, BRIX1, MARCHF2, KRT12, WSB1, KIFC2, YME1L1, TRDN, ECHS1, GTF2H2C, IFT80,
TCTN1, RIT2, PLIN2, INO80E, LHX6, TRIB2, ZNF474, CCR9, SFTPA2, PER3, UXS1, DNTTIP2, PLAAT4, RORC, DEDD, TRIM67, PRR35, IFT43, FUT1, MS4A14, FLOT2, C4BPA, RNPC3, RAPGEF2, TTC12,
ZNG1B, NARS1, ZNF706, USP14, OLFM4, NR4A1, KCNJ6, CAPN12, MESP1, KRT6B, ALDH4A1, SLC25A29, TSPAN2, LTBR, CALHM3, KDELR3, HEXB, COLEC10, USP17L2, ANXA2, USP1, DRD4, SCGB2B2, LRRC69, VEGFB,
ACP3, DHRS7, DHCR24, MCIDAS, PIGP, CBY1, PCDH18, ENTPD4, PIM3, COL6A1, CMTM2, ITGA7, FBLN2, MTIF3, CYFIP1, SOCS3, PLSCR5, GBP1, RBM34, R3HCC1, DYNC1LI2, PCSK4, EMB, APOA5, EMX1,
GABRA4, KIF6, RPP21, TAF11, FAM76B, PTOV1, CKAP5, HEATR9, SF3B2, LETMD1, PEX10, STAC2, YIPF2, NCAN, WDR83OS, NONO, MBTPS1, ABCC12, LMOD2, ALOX15B, ARHGAP10, PRDM8, SLC22A14, KRT26, HNRNPLL,
TRIT1, DNAAF6, LMNTD1, PHF24, PSMC2, RPUSD3, PGRMC2, TNXB, VOPP1, EVX2, TMEM14A, ATP1A3, SOWAHB, ANKH, MLLT10, GGN, KRT77, RBIS, ZNF891, TTLL12, NOP56, WDR70, SRP72, SEM1, LDHC,
SF3A1, EPC1, PET100, TMEM128, SCTR, CD2AP, CEACAM21, SERTAD3, RUNDC3A, HNRNPA2B1, MCRS1, GCDH, CREG1, NRIP3, CRH, KRT37, SNAPC3, TSNAXIP1, EBF4, ZNHIT3, TESK1, CRY2, ADIPOR1, UBALD2, DGKA,
PSMC5, EHMT1, MAEA, DNAAF1, DCC, HAS2, IFT20, TMEM184A, TAF1C, H2BW2, IARS1, CRB2, PFKM, KRT36, CREB3L1, BBS2, ZNF827, TINF2, DPPA2, SEL1L3, KLHL14, SPPL2A, CRTC2, CFAP47, PCSK7,
DYNC2LI1, TAGLN2, D2HGDH, MYLIP, LDLRAP1, SRRM2, AMOTL2, IMMT, SLC4A1, TMEM163, ABCA9, ILF3, PDCD1LG2, TTLL3, KCTD1, RTP5, MICB, CCR6, YIPF4, TMEM178A, KANSL2, HOXC8, CHRM1, SIAH2, CLPSL2,
PRDX2, OR2D3, HIF1A, EEF2, CCDC89, C8A, TGFBR2, MYO1D, SNX9, DPPA3, NSMCE2, SCN1A, CCDC7, BFSP2, TMEM80, ZNF106, GFPT1, ROPN1B, PLA2G12A, S100A1, MGAT4B, TMEM147, NUPR1, MMP12, PYGB,
HSP90AB1, RFPL4AL1, PARL, KRT2, TCEAL8, COL6A3, SSMEM1, SENP3, C1QL3, OR4X2, FGA, GRAP, PLEKHO1, ABCB5, FBXO25, RAMP2, GINS1, ALLC, LDHAL6B, MYOM1, POLI, SMTN, APOB, CMBL, PFKL,
SELE, GRM1, ADAM29, RBMXL3, PITPNA, PCGF5, TES, SPTSSA, ZFC3H1, POLE4, CEPT1, ZNG1E, TMEM94, AMN, HBG1, AGTR2, THSD7B, NAA38, PNRC1, RSPH14, EHD1, RPL7L1, YPEL3, ATP6V0B, PPIB,
USP17L20, HYAL2, COX6A2, ILRUN, FOSB, BCL3, TRAK1, TMEM14B, HMGXB3, PSMD5, SYT6, FARSA, GPR139, MGAT5B, SPEF1, NOBOX
